Organism: Xenopus tropicalis
Source: Gene Ontology annotations
Aspect: biological process
Evidence codes: IBA biological aspect of ancestor

Genes annotated directly: involved in, IBA (4):
- btc (betacellulin)
- igf2 (insulin like growth factor 2)
- igf3 (insulin-like growth factor 3)
- tgfa (transforming growth factor alpha)

Further genes annotated to more specific terms (6):
anapc7, anapc5, cdc16, cdc23, anapc11, cul3

GO term: positive regulation of mitotic nuclear division
Any process that activates or increases the frequency, rate or extent of mitosis.
Identifier: GO:0045840
Synonyms: positive regulation of mitosis; up regulation of mitosis; up-regulation of mitosis; upregulation of mitosis
Parent terms: is a regulation of mitotic nuclear division; is a positive regulation of nuclear division; is a positive regulation of cell cycle process
Regulates: positively regulates mitotic nuclear division
Child terms with annotated genes: positive regulation of mitotic metaphase/anaphase transition (6)
